Organism: Dictyostelium discoideum
Source: Gene Ontology annotations
Aspect: biological process
Evidence codes: IBA biological aspect of ancestor; IEA electronic annotation; ISS sequence or structural similarity

Genes annotated directly (2):
- DDB_G0291948 (hypothetical protein): involved in, IEA; ISS; IBA
- DDB_G0283567 (hypothetical protein): involved in, ISS; IBA

Genes annotated directly: involved in, IBA (4):
DDB_G0274833 DDB_G0292160 mapbpip raptor

Further genes annotated to more specific terms (1):
- DDB_G0279427 (sestrin-like protein)

GO term: cellular response to amino acid stimulus
Any process that results in a change in state or activity of a cell (in terms of movement, secretion, enzyme production, gene expression, etc.) as a result of an amino acid stimulus. An amino acid is a carboxylic acids containing one or more amino groups.
Identifier: GO:0071230
Synonyms: cellular response to amino acid
Parent terms: is a response to amino acid; is a cellular response to acid chemical
Child terms with annotated genes: cellular response to L-leucine (1)
